Organism: Rattus norvegicus
Source: Gene Ontology annotations
Aspect: molecular function
Evidence codes: ISO sequence orthology; ISS sequence or structural similarity

Genes annotated directly (1):
- Slc25a1 (solute carrier family 25 member 1): enables, ISS; ISO

GO term: citrate:succinate antiporter activity
Enables the transfer of a solute or solutes from one side of a membrane to the other according to the reaction: citrate(out) + succinate(in) = citrate(in) + succinate(out).
Identifier: GO:0015515
Parent terms: is a succinate transmembrane transporter activity; is a antiporter activity; is a citrate secondary active transmembrane transporter activity
